Spasmodic torticollis
Homo sapiens, Enrichr library DisGeNET

Set type: genes associated with a disease
Resource: https://www.disgenet.org

Genes (25):
ATP1A3, TRPV4, ATP13A2, CP, COL6A2, GNAL, THAP1, COL6A1, DRD2, COL6A3, KCTD17, COLEC11, SGCE, TOR1A, ACTA1, DRD5, HPCA, TBP, TGM6, CACNA1B, PNKD, ANO3, SCP2, GCH1, COL12A1
